GO term: positive regulation of hemoglobin biosynthetic process
Species: Sus scrofa
Database: Gene Ontology annotations
Description: Any process that activates or increases the frequency, rate or extent of the chemical reactions and pathways resulting in the formation of hemoglobin, an oxygen carrying, conjugated protein containing four heme groups and globin.
Identifier: GO:0046985
Synonyms: positive regulation of haemoglobin biosynthesis; positive regulation of haemoglobin biosynthetic process; positive regulation of hemoglobin anabolism; positive regulation of hemoglobin biosynthesis; positive regulation of hemoglobin formation; positive regulation of hemoglobin synthesis
Parent terms: is a positive regulation of macromolecule biosynthetic process; is a regulation of hemoglobin biosynthetic process; is a positive regulation of protein metabolic process
Regulates: positively regulates hemoglobin biosynthetic process
Aspect: biological process
Evidence codes: IEA electronic annotation

Genes annotated directly (2):
- ABCB10 (ATP binding cassette subfamily B member 10): involved in, IEA
- LDB1 (LIM domain binding 1): involved in, IEA
